GO term: regulation of artery smooth muscle contraction
Species: Danio rerio
Database: Gene Ontology annotations
Description: Any process that modulates the frequency, rate or extent of artery smooth muscle contraction.
Identifier: GO:1905654
Parent terms: is a regulation of vascular associated smooth muscle contraction
Regulates: regulates artery smooth muscle contraction
Aspect: biological process
Evidence codes: ISS sequence or structural similarity

Genes annotated directly (1):
- calhm5.1 (calcium homeostasis modulator family member 5, tandem duplicate 1): involved in, ISS
